# dorsal thalamus

Organism: Mus musculus
Source: Alliance of Genome Resources curated wild-type expression
Aspect: anatomical structure

Genes expressed here (88):
- Ache (acetylcholinesterase): (TS22, RNA in situ) PMID:34321999
- Adam10 (a disintegrin and metallopeptidase domain 10): (TS28, RNA in situ) PMID:11032903
- Adcy1 (adenylate cyclase 1): (TS28, RNA in situ) PMID:15844169; (TS22, RNA in situ) PMID:34321999
- App (amyloid beta precursor protein): (TS28, RNA in situ) PMID:11032903
- Auts2 (autism susceptibility candidate 2): (TS28, RNA in situ) PMID:19948250
- Bace1 (beta-site APP cleaving enzyme 1): (TS28, RNA in situ) PMID:11032903
- Calb1 (calbindin 1): (TS24, immunohistochemistry) PMID:26183901; (TS22, immunohistochemistry) PMID:26183901; 1 more
- Calb2 (calbindin 2): (TS22, immunohistochemistry) PMID:11923006
- Cdh11 (cadherin 11): (TS22, RNA in situ) PMID:8853994
- Celsr3 (cadherin, EGF LAG seven-pass G-type receptor 3): (TS28, RNA in situ) PMID:16487141
- Dcc (DCC netrin 1 receptor): (TS22, RNA in situ) PMID:17450135; (TS22, RNA in situ) PMID:10908620; 1 more
- Dixdc1 (DIX domain containing 1): (TS28, RNA in situ) PMID:15857680
- Dlx2 (distal-less homeobox 2): (TS24, immunohistochemistry) PMID:7965042
- Dvl1 (dishevelled segment polarity protein 1): (TS28, RNA in situ) PMID:16487141
- Dvl2 (dishevelled segment polarity protein 2): (TS28, RNA in situ) PMID:16487141
- Dvl3 (dishevelled segment polarity protein 3): (TS28, RNA in situ) PMID:16487141
- Efna5 (ephrin A5): (TS24, immunohistochemistry) PMID:20738842; (TS27, immunohistochemistry) PMID:20738842
- Epha4 (Eph receptor A4): (TS27, immunohistochemistry) PMID:24036135; (TS27, knock-in reporter) PMID:24036135
- Epha5 (Eph receptor A5): (TS28, RNA in situ) PMID:9221918; (TS28, knock-in reporter) PMID:19326470; 2 more
- Fgf15 (fibroblast growth factor 15): (TS22, RNA in situ) PMID:12915315; (TS24, RNA in situ) PMID:12915315; 2 more
- Fjx1 (four jointed box 1): (TS28, RNA in situ) PMID:10072791
- Fzd3 (frizzled class receptor 3): (TS28, RNA in situ) PMID:16487141
- Gbx2 (gastrulation brain homeobox 2): (TS24, RNA in situ) PMID:17450135; (TS24, RNA in situ) PMID:11306624; 4 more
- Hivep2 (human immunodeficiency virus type I enhancer binding protein 2): (TS27, RNA in situ) PMID:14624490
- Htr1a (5-hydroxytryptamine (serotonin) receptor 1A): (TS27, RNA in situ) PMID:16824687; (TS24, RNA in situ) PMID:16824687; 1 more
- Htr1b (5-hydroxytryptamine (serotonin) receptor 1B): (TS24, RNA in situ) PMID:16824687; (TS24, RNA in situ) PMID:17450135; 2 more
- Htr1d (5-hydroxytryptamine (serotonin) receptor 1D): (TS22, RNA in situ) PMID:17450135; (TS27, RNA in situ) PMID:16824687; 2 more
- Htr1f (5-hydroxytryptamine (serotonin) receptor 1F): (TS24, RNA in situ) PMID:16824687; (TS22, RNA in situ) PMID:16824687
- Id2 (inhibitor of DNA binding 2): (TS24, RNA in situ) PMID:7637581
- Kcnip3 (Kv channel interacting protein 3, calsenilin): (TS28, RNA in situ) PMID:16112838
- L1cam (L1 cell adhesion molecule): (TS22, immunohistochemistry) PMID:15649943
- Lhx2 (LIM homeobox protein 2): (TS24, RNA in situ) PMID:11306624; (TS22, RNA in situ) PMID:11306624
- Lhx9 (LIM homeobox protein 9): (TS27, RNA in situ) PMID:11306624; (TS22, RNA in situ) PMID:11306624
- Lrp4 (low density lipoprotein receptor-related protein 4): (TS22, RNA in situ) PMID:34321999
- Lsamp (limbic system-associated membrane protein): (TS28, RNA in situ) PMID:9221918
- Lztr1 (leucine-zipper-like transcriptional regulator, 1): (TS26, RNA in situ) PMID:34222248
- Meg3 (maternally expressed 3): (TS27, RNA in situ) PMID:16356785
- Mir135a-1 (microRNA 135a-1): (TS24, RNA in situ) PMID:30578296; (TS22, RNA in situ) PMID:30578296; 2 more
- Mir135a-2 (microRNA 135a-2): (TS22, RNA in situ) PMID:30578296; (TS24, RNA in situ) PMID:30578296; 2 more
- Mir135b (microRNA 135b): (TS27, RNA in situ) PMID:30578296; (TS24, RNA in situ) PMID:30578296; 2 more
- Mir7-1 (microRNA 7-1): (TS28, RT-PCR) PMID:30578296
- Mir7-2 (microRNA 7-2): (TS28, RT-PCR) PMID:30578296
- Mir708 (microRNA 708): (TS24, RNA in situ) PMID:30578296; (TS22, RNA in situ) PMID:30578296; 1 more
- Mir7b (microRNA 7b): (TS28, RT-PCR) PMID:30578296
- Mmp17 (matrix metallopeptidase 17): (TS22, knock-in reporter) PMID:28926609
- Ncam1 (neural cell adhesion molecule 1): (TS22, immunohistochemistry) PMID:22723769
- Ncor1 (nuclear receptor co-repressor 1): (TS22, RNA in situ) PMID:11030619
- Ncor2 (nuclear receptor co-repressor 2): (TS22, RNA in situ) PMID:11030619
- Nek7 (NIMA (never in mitosis gene a)-related expressed kinase 7): (TS28, RNA in situ) PMID:11744387
- Neo1 (neogenin): (TS22, RNA in situ) PMID:10908620
- Neurog2 (neurogenin 2): (TS22, RNA in situ) PMID:11923006; (TS22, RNA in situ) PMID:11306624; 1 more
- Nfia (nuclear factor I/A): (TS28, immunohistochemistry) PMID:18335562
- Nkx1-2 (NK1 homeobox 2): (TS22, RNA in situ) PMID:10681422
- Npnt (nephronectin): (TS24, RNA in situ) PMID:11546798
- Ntn1 (netrin 1): (TS22, RNA in situ) PMID:10908620; (TS22, RNA in situ) PMID:17450135
- Ntng1 (netrin G1): (TS26, RNA in situ) PMID:28558017; (TS27, RNA in situ) PMID:11804778
- Omg (oligodendrocyte myelin glycoprotein): (TS22, immunohistochemistry) PMID:19892785
- Otx1 (orthodenticle homeobox 1): (TS28, RNA in situ) PMID:10821753; (TS27, RNA in situ) PMID:10821753
- Pak5 (p21 (RAC1) activated kinase 5): (TS28, RT-PCR) PMID:30578296
- Plekhg1 (pleckstrin homology and RhoGEF domain containing G1): (TS28, RT-PCR) PMID:30578296
- Plppr1 (phospholipid phosphatase related 1): (TS28, RNA in situ) PMID:16144631
- Prickle1 (prickle planar cell polarity protein 1): (TS28, RNA in situ) PMID:16487141
- Prickle2 (prickle planar cell polarity protein 2): (TS28, RNA in situ) PMID:16487141
- Prmt6 (protein arginine N-methyltransferase 6): (TS22, RNA in situ) PMID:34321999
- Ptn (pleiotrophin): (TS23, RNA in situ) PMID:11060242
- Pvalb (parvalbumin): (TS26, immunohistochemistry) PMID:26183901; (TS22, immunohistochemistry) PMID:26183901; 1 more
- Rgma (repulsive guidance molecule family member A): (TS22, RNA in situ) PMID:15053976
- Rgmb (repulsive guidance molecule family member B): (TS22, RNA in situ) PMID:15053976
- Sdk1 (sidekick cell adhesion molecule 1): (TS27, RNA in situ) PMID:28558017
- Slitrk6 (SLIT and NTRK-like family, member 6): (TS23, RNA in situ) PMID:14643680; (TS25, RNA in situ) PMID:14643680
- Socs2 (suppressor of cytokine signaling 2): (TS27, RNA in situ) PMID:10867663; (TS28, RNA in situ) PMID:10867663
- Srgap1 (SLIT-ROBO Rho GTPase activating protein 1): (TS27, RNA in situ) PMID:19137586
- Srgap2 (SLIT-ROBO Rho GTPase activating protein 2): (TS27, RNA in situ) PMID:19137586
- Srgap3 (SLIT-ROBO Rho GTPase activating protein 3): (TS27, RNA in situ) PMID:19137586
- Tbr1 (T-box brain transcription factor 1): (TS28, RNA in situ) PMID:7619531
- Tenm1 (teneurin transmembrane protein 1): (TS23, RNA in situ) PMID:16919471
- Tenm2 (teneurin transmembrane protein 2): (TS23, RNA in situ) PMID:16919471
- Tenm3 (teneurin transmembrane protein 3): (TS23, RNA in situ) PMID:16919471; (TS26, RNA in situ) PMID:28558017; 1 more
- Tenm4 (teneurin transmembrane protein 4): (TS23, RNA in situ) PMID:16919471
- Tfap2d (transcription factor AP-2, delta): (TS22, RNA in situ) PMID:21858141; (TS28, RNA in situ) PMID:21858141; 3 more
- Tnk2 (tyrosine kinase, non-receptor, 2): (TS28, RNA in situ) PMID:16750431; (TS27, RNA in situ) PMID:16750431
- Tspan5 (tetraspanin 5): (TS28, RNA in situ) PMID:11472858; (TS27, RNA in situ) PMID:11472858
- Unc5c (unc-5 netrin receptor C): (TS22, RNA in situ) PMID:17450135; (TS24, RNA in situ) PMID:17450135
- Uqcrq (ubiquinol-cytochrome c reductase, complex III subunit VII): (TS28, RNA in situ) PMID:16901643
- Vangl1 (VANGL planar cell polarity 1): (TS28, RNA in situ) PMID:16487141
- Vangl2 (VANGL planar cell polarity 2): (TS28, RNA in situ) PMID:16487141
- Wnk2 (WNK lysine deficient protein kinase 2): (TS28, RNA in situ) PMID:21733846
- Zbtb16 (zinc finger and BTB domain containing 16): (TS24, RNA in situ) PMID:7623123

Further genes annotated to more specific terms (185):
Adam11, Adcy2, Adcy8, Adgrl1, Ahi1, Alcam, Alk, Arx, Asic2, Atp8a1, Atp9b, Bcat1, Bcl11a, Bsg, C1ql2, C1ql3, Cacna2d3, Cadm1, Cadps, Cadps2, Camk1, Camk4, Casp3, Cbln1, Cbln2,
Cbln4, Cdh12, Cdh6, Cdkl5, Cited1, Cln3, Cln5, Cntn2, Cntn5, Cntn6, Crh, Cul5, Cygb, Dlx1, Dmrtb1, Dyrk1a, Elmo1, Elmo2, Epha3, Epha7, Esr2, Fam124b, Fam3c, Fat3, Fgf11,
Fgf13, Flt3, Foxp1, Foxp2, Fras1, Fstl1, Fzd10, Gad1, Gata3, Gpr12, Gpr151, Gpr155, Gpr26, Gpr85, Grik1, Grik2, Grin3a, Grm8, Gzmk, H2-M3, H2-Q1, H2-T22, Hapln4, Herc2, Hes1,
Hrk, Hspb8, Inpp4b, Isl1, Jph3, Jph4, Kcnip1, Kcnip2, Kcnip4, Kirrel3, Kitl, Lhx1, Lhx5, Lingo1, Lmo4, Manf, Mapk10, Mecp2, Med1, Mef2a, Mir137, Mir325, Mirlet7d, Mllt3, Mtmr2,
Ndn, Negr1, Nell2, Nexmif, Nkx2-2, Nos1, Nrp2, Ntm, Ntn4, Ogfrl1, Olfm1, Opcml, Opn4, Ostf1, Otx2, Pax6, Pcdh1, Pcsk2, Pex5l, Phox2b, Plagl1, Pls3, Plxna1, Plxna3, Prkaca,
Prkacb, Prkar1a, Prkar1b, Prkar2a, Prkar2b, Prkcd, Prmt8, Prokr2, Prox1, Ptprz1, Rack1, Rbfox3, Rcan2, Reln, Robo1, Rora, Rorb, Rxfp3, Scgn, Sgk1, Slc12a5, Slc17a5, Slc17a6, Slc18a2, Slc1a2,
Slc1a3, Slc29a4, Slc30a3, Slc6a4, Sobp, Sorcs2, Sorcs3, Sorl1, Sox11, Sox5, Spire1, Spock3, Stx12, Sv2a, Syt1, Tacr1, Tafa1, Tal1, Timeless, Tipin, Tnc, Tpp1, Tra2b, Trerf1, Tuba8,
Unc5b, Unc5d, Uqcc1, Uri1, Usp25, Usp8, Wfs1, Wif1, Wnt3, Zfhx2

Identifier: EMAPA:35295
Parent terms: part of thalamus
Child terms with annotated genes: anterior thalamic group (48); medial thalamic group (52); geniculate thalamic group (119); intralaminar thalamic group (40); lateral thalamic group (31); midline thalamic group (62); posterior thalamic group (37); ventral posterior thalamic group (52)
